aplasia/hypoplasia of the lungs
Homo sapiens, Harmonizome dataset HPO Gene-Disease Associations

Link: http://compbio.charite.de/hpoweb/showterm?id=HP:0006703
Set type: phenotype
Association: gene-phenotype associations by mapping disease genes to disease phenotypes
Measurement: association by data aggregation

Genes (81):
AARS2, ACE, AGT, AGTR1, ATP5F1A, BMPER, CHRM3, CHRNA1, CHRND, CHRNG, COL2A1, CSPP1, DHCR7, DOK7, DYNC2H1, DYNC2I1, DYNC2I2, ETFA, ETFB, ETFDH, EVC, EVC2, FAM111A, FAM20C, FANCB,
FGF20, FGFR3, FLNA, FLNB, FRAS1, FREM2, FUZ, GLE1, GRIP1, HOXD13, HSPG2, IFT140, IFT172, IFT80, INVS, ITGA8, KAT6B, LBR, LETM1, LIFR, LMNA, LTBP4, MKKS, MKS1, NAA10,
NEK1, NEK8, NELFA, NPHP3, NSD2, NSDHL, PAX2, PEX1, PHGDH, PIEZO2, PKHD1, PORCN, PSAT1, PTH1R, RAPSN, RARB, REN, RET, SLC26A2, STRA6, TCTN3, TRIP11, TRPV4, TTC21B, VANGL1,
WDR19, WDR35, WNT3, WNT4, WT1, ZMPSTE24
